# response to melanocyte-stimulating hormone (GO:1990680)

Organism: Homo sapiens
Source: miEAA, GO Annotations indirect mature

microRNAs (109):
- hsa-miR-10a-5p
- hsa-miR-10b-5p
- hsa-miR-1247-3p
- hsa-miR-1270
- hsa-miR-1285-3p
- hsa-miR-1292-3p
- hsa-miR-1324
- hsa-miR-140-3p
- hsa-miR-1827
- hsa-miR-183-5p
- hsa-miR-18b-3p
- hsa-miR-196a-3p
- hsa-miR-20b-3p
- hsa-miR-2114-5p
- hsa-miR-2467-5p
- hsa-miR-27b-5p
- hsa-miR-3166
- hsa-miR-3187-5p
- hsa-miR-3188
- hsa-miR-335-5p
- hsa-miR-339-5p
- hsa-miR-3613-3p
- hsa-miR-3622b-5p
- hsa-miR-3664-3p
- hsa-miR-371a-5p
- hsa-miR-371b-5p
- hsa-miR-372-5p
- hsa-miR-373-5p
- hsa-miR-377-5p
- hsa-miR-3914
- hsa-miR-3975
- hsa-miR-4252
- hsa-miR-4302
- hsa-miR-4310
- hsa-miR-4316
- hsa-miR-4421
- hsa-miR-4426
- hsa-miR-4433a-3p
- hsa-miR-4509
- hsa-miR-455-3p
- hsa-miR-4647
- hsa-miR-4649-3p
- hsa-miR-4662b
- hsa-miR-4668-5p
- hsa-miR-4683
- hsa-miR-4695-5p
- hsa-miR-4722-5p
- hsa-miR-4733-5p
- hsa-miR-4768-3p
- hsa-miR-4793-3p
- hsa-miR-4797-5p
- hsa-miR-485-5p
- hsa-miR-488-3p
- hsa-miR-5008-5p
- hsa-miR-508-5p
- hsa-miR-510-3p
- hsa-miR-510-5p
- hsa-miR-5189-5p
- hsa-miR-5197-5p
- hsa-miR-548aa
- hsa-miR-548ap-3p
- hsa-miR-548as-3p
- hsa-miR-548at-3p
- hsa-miR-548ay-3p
- hsa-miR-548t-3p
- hsa-miR-556-5p
- hsa-miR-5586-3p
- hsa-miR-5588-3p
- hsa-miR-561-5p
- hsa-miR-5690
- hsa-miR-5699-3p
- hsa-miR-593-5p
- hsa-miR-6086
- hsa-miR-6089
- hsa-miR-612
- hsa-miR-616-5p
- hsa-miR-620
- hsa-miR-6499-3p
- hsa-miR-6512-3p
- hsa-miR-6516-5p
- hsa-miR-658
- hsa-miR-661
- hsa-miR-665
- hsa-miR-6715a-3p
- hsa-miR-6720-3p
- hsa-miR-6720-5p
- hsa-miR-6746-5p
- hsa-miR-6771-5p
- hsa-miR-6776-3p
- hsa-miR-6801-5p
- hsa-miR-6807-5p
- hsa-miR-6808-5p
- hsa-miR-6828-5p
- hsa-miR-6830-5p
- hsa-miR-6849-3p
- hsa-miR-6851-3p
- hsa-miR-6860
- hsa-miR-6884-5p
- hsa-miR-6893-5p
- hsa-miR-7157-5p
- hsa-miR-759
- hsa-miR-766-3p
- hsa-miR-7703
- hsa-miR-7977
- hsa-miR-873-5p
- hsa-miR-877-5p
- hsa-miR-939-3p
- hsa-miR-940
- hsa-miR-944
